12098359-Table2
Homo sapiens, Enrichr library GeneSigDB

Study: PMID:12098359
Set type: gene signatures transcribed from tables of published papers
Resource: https://pubmed.ncbi.nlm.nih.gov/22110038/

Genes (10):
- AC120869.1
- CD9 (CD9 molecule)
- CHI3L3
- CSE1L (chromosome segregation 1 like)
- H3-3A (H3.3 histone A)
- ID2 (inhibitor of DNA binding 2)
- PLIN2 (perilipin 2)
- RBX1 (ring-box 1)
- RPS29 (ribosomal protein S29)
- THBS1 (thrombospondin 1)
